# Regulatory T(Treg) cell, Lymph node, Nodal B-cell lymphoma

Organism: Homo sapiens
Source: CellMarker 2.0
Tissue: Lymph node
Condition: Nodal B-cell lymphoma

Marker genes (5):
- IL2RA (interleukin 2 receptor subunit alpha): experiment (PMID 32541878)
- CD3: experiment (PMID 32541878)
- FOXP3 (forkhead box P3): experiment (PMID 32541878)
- ICOS (inducible T cell costimulator): experiment (PMID 32541878)
- CD4 (CD4 molecule): experiment (PMID 32541878)

Cell Ontology: CL:0000815
Papers: Dissecting intratumour heterogeneity of nodal B-cell lymphomas at the transcriptional, genetic and drug-response levels. Nature cell biology 2020 (PMID 32541878)
